CRM1 export pathway
Rattus norvegicus, Rat Genome Database Pathway Ontology annotations

CRM1 export pathway is involved in trafficking a subset of mRNA as well as other RNA particles. Depending on the adaptor proteins that recruit CRM1 to cargo, there are several routes of export.

Identifier: PW:0001626
Parent terms: is a mRNA nuclear export pathway
Evidence codes: ISO sequence orthology

Genes annotated directly (12):
- Anp32a (acidic nuclear phosphoprotein 32 family member A): ISO PMID:23583578
- Elavl1 (ELAV like RNA binding protein 1): ISO PMID:23583578
- Nup98 (nucleoporin 98 and 96 precursor): ISO PMID:23583578
- Eif4e (eukaryotic translation initiation factor 4E): ISO PMID:23583578
- Ranbp2 (RAN binding protein 2): ISO PMID:23583578
- Ran (RAN, member RAS oncogene family): ISO PMID:23583578
- Anp32b (acidic nuclear phosphoprotein 32 family member B): ISO PMID:23583578
- Ranbp1 (RAN binding protein 1): ISO PMID:23583578
- Rangap1 (RAN GTPase activating protein 1): ISO PMID:23583578
- Nxf3 (nuclear RNA export factor 3): ISO PMID:23583578
- Lrpprc (leucine-rich pentatricopeptide repeat containing): ISO PMID:23583578
- Xpo1 (exportin 1): ISO PMID:23583578
